# Vitamin D (calciferol) metabolism

Organism: Rattus norvegicus
Source: Reactome, Enrichment Map gene sets
Note: members projected from human orthologs

Genes (12):
- Cubn (cubilin)
- Cyp24a1 (cytochrome P450, family 24, subfamily a, polypeptide 1)
- Cyp27b1 (cytochrome P450, family 27, subfamily b, polypeptide 1)
- Cyp2r1 (cytochrome P450, family 2, subfamily r, polypeptide 1)
- Gc (vitamin D binding protein)
- Ldlrap1 (low density lipoprotein receptor adaptor protein 1)
- Lgmn (legumain)
- Lrp2 (LDL receptor related protein 2)
- Pias4 (protein inhibitor of activated STAT, 4)
- Sumo2 (small ubiquitin-like modifier 2)
- Ube2i (ubiquitin-conjugating enzyme E2I)
- Vdr (vitamin D receptor)

Identifier: R-RNO-196791.1
